GO term: microtubule minus-end
Species: Bos taurus
Database: Gene Ontology annotations
Description: The end of a microtubule that does not preferentially grow (polymerize).
Identifier: GO:0036449
Synonyms: microtubule minus end
Parent terms: is a microtubule end
Aspect: cellular component
Evidence codes: IBA biological aspect of ancestor; IDA direct assay; IEA electronic annotation; ISS sequence or structural similarity

Genes annotated directly (4):
- ABRAXAS2 (abraxas 2, BRISC complex subunit): colocalizes with, ISS; IEA
- CAMSAP1 (calmodulin regulated spectrin associated protein 1): colocalizes with, IBA; IEA
- CAMSAP2 (calmodulin regulated spectrin associated protein family member 2): colocalizes with, IBA; IEA | located in, IEA
- SVIL (supervillin): located in, IDA PMID:20309963
